Organism: Macaca mulatta
Source: Gene Ontology annotations
Aspect: biological process
Evidence codes: IBA biological aspect of ancestor; IEA electronic annotation

Genes annotated directly (2):
- KIF3B (kinesin family member 3B): involved in, IEA
- SPG11 (SPG11 vesicle trafficking associated, spatacsin): involved in, IBA; IEA

Further genes annotated to more specific terms (55):
- STAU2 (staufen double-stranded RNA binding protein 2)
- DYNC1H1 (dynein cytoplasmic 1 heavy chain 1)
- MGARP (mitochondria localized glutamic acid rich protein)
- AP3S1 (adaptor related protein complex 3 subunit sigma 1)
- ATG5 (autophagy related 5)
- KIF1A (kinesin family member 1A)
- KIF2A (kinesin family member 2A)
- BLOC1S3 (biogenesis of lysosomal organelles complex 1 subunit 3)
- AP3D1 (adaptor related protein complex 3 subunit delta 1)
- ARMC10 (armadillo repeat containing 10)
- KIF5C (kinesin family member 5C)
- ATG16L1 (autophagy related 16 like 1)
- MAP1A (microtubule associated protein 1A)
- AP3B1 (adaptor related protein complex 3 subunit beta 1)
- NEFH (neurofilament heavy chain)
- AP3M2 (adaptor related protein complex 3 subunit mu 2)
- NEFL (neurofilament light chain)
- SNAPIN (SNAP associated protein)
- A0A1D5Q2R6
- KIF1B (kinesin family member 1B)
- TMEM108 (transmembrane protein 108)
- SFPQ (splicing factor proline and glutamine rich)
- HSBP1 (heat shock factor binding protein 1)
- KIF1C (kinesin family member 1C)
- KIF5A (kinesin family member 5A)
- KIFAP3 (kinesin associated protein 3)
- RAB21 (RAB21, member RAS oncogene family)
- SOD1 (superoxide dismutase 1)
- ACTR10 (actin related protein 10)
- MECP2 (methyl-CpG binding protein 2)
- ARL8A (ADP ribosylation factor like GTPase 8A)
- LOC695887
- HIF1A (hypoxia inducible factor 1 subunit alpha)
- HSPB1 (heat shock protein family B (small) member 1)
- AP3M1 (adaptor related protein complex 3 subunit mu 1)
- ARMCX2 (armadillo repeat containing X-linked 2)
- ARMCX1 (armadillo repeat containing X-linked 1)
- KIFC2 (kinesin family member C2)
- AP3B2 (adaptor related protein complex 3 subunit beta 2)
- DTNBP1 (dystrobrevin binding protein 1)
- NETO1 (neuropilin and tolloid like 1)
- KIF3A (kinesin family member 3A)
- DLG2 (discs large MAGUK scaffold protein 2)
- TRIM46 (tripartite motif containing 46)
- RAB17 (RAB17, member RAS oncogene family)
- LOC703921 (protein ARMCX6)
- ARL8B (ADP ribosylation factor like GTPase 8B)
- SYBU (syntabulin)
- STAU1 (staufen double-stranded RNA binding protein 1)
- BLOC1S6 (biogenesis of lysosomal organelles complex 1 subunit 6)
- HNRNPU (heterogeneous nuclear ribonucleoprotein U)
- HDAC6 (histone deacetylase 6)
- PAFAH1B1 (platelet activating factor acetylhydrolase 1b regulatory subunit 1)
- KIF5B (kinesin family member 5B)
- ARMCX3 (armadillo repeat containing X-linked 3)

GO term: axo-dendritic transport
The directed movement of organelles or molecules along microtubules in neuron projections.
Identifier: GO:0008088
Parent terms: is a transport along microtubule
Child terms with annotated genes: axonal transport (45); dendritic transport (14); axo-dendritic protein transport (6)
